Organism: Homo sapiens
Source: MSigDB 2026.2.Hs, GO biological process

Members (17):
ADAM22, APOE, DLG4, GIT1, GPHN, IQSEC2, LGI1, LHFPL4, NLGN1, NRXN1, PPFIA1, RELN, SHANK3, SHISA6, SHISA7, SSH1, ZDHHC2

Gene set: GOBP_NEUROTRANSMITTER_GATED_ION_CHANNEL_CLUSTERING
neurotransmitter-gated ion channel clustering
Exact source: GO:0072578
